# ectopic cortical neuron

Organism: Rattus norvegicus
Source: Rat Genome Database, Mammalian Phenotype annotations

appearance of a cerebral cortical neuron or group of cerebral cortical neurons in a region where it is not normally found

Genes whose perturbation gives this phenotype (1):
- Eml1 (EMAP like 1): PMID:9236234

Identifier: MP:0011724
Synonyms: cortical neuron ectopia
Parent terms: is a ectopic neuron
